CARMINIC ACID
Homo sapiens, DGIdb

Targets (8):
- APEX1 (apurinic/apyrimidinic endodeoxyribonuclease 1): DTC
- ATXN2 (ataxin 2): DTC
- FEN1 (flap structure-specific endonuclease 1): DTC
- KDM4A (lysine demethylase 4A): DTC
- L3MBTL1 (L3MBTL histone methyl-lysine binding protein 1): DTC
- MMP14 (matrix metallopeptidase 14): DTC
- POLK (DNA polymerase kappa): DTC
- WRN (WRN RecQ like helicase): DTC
